# febrile

Organism: Homo sapiens
Source: Harmonizome dataset GeneRIF Biological Term Annotations
Set type: biological term
Association: gene-biological term associations from literature-supported statements describing functions of genes
Measurement: association by literature curation

Genes (70):
- ACE (angiotensin I converting enzyme)
- ADGRV1 (adhesion G protein-coupled receptor V1)
- ADM (adrenomedullin)
- AP3M2 (adaptor related protein complex 3 subunit mu 2)
- APOE (apolipoprotein E)
- ATP1A2 (ATPase Na+/K+ transporting subunit alpha 2)
- BDNF (brain derived neurotrophic factor)
- C3 (complement C3)
- CALCA (calcitonin related polypeptide alpha)
- CD14 (CD14 molecule)
- CD40LG (CD40 ligand)
- CHRNB2 (cholinergic receptor nicotinic beta 2 subunit)
- CPA6 (carboxypeptidase A6)
- CRP (C-reactive protein)
- CSNK1G2 (casein kinase 1 gamma 2)
- CXCL8 (C-X-C motif chemokine ligand 8)
- DEL17Q12 (Chromosome 17q12 deletion syndrome)
- EDN1 (endothelin 1)
- ERCC2 (ERCC excision repair 2, TFIIH core complex helicase subunit)
- FCN2 (ficolin 2)
- GABBR1 (gamma-aminobutyric acid type B receptor subunit 1)
- GABRG2 (gamma-aminobutyric acid type A receptor subunit gamma2)
- HCN2 (hyperpolarization activated cyclic nucleotide gated potassium and sodium channel 2)
- HLA-G (major histocompatibility complex, class I, G)
- HMGB1 (high mobility group box 1)
- HSF1 (heat shock transcription factor 1)
- HSPA1A (heat shock protein family A (Hsp70) member 1A)
- IFNA1 (interferon alpha 1)
- IFNG (interferon gamma)
- IL10 (interleukin 10)
- IL1A (interleukin 1 alpha)
- IL1B (interleukin 1 beta)
- IL1RN (interleukin 1 receptor antagonist)
- IL2RA (interleukin 2 receptor subunit alpha)
- IL4 (interleukin 4)
- IL6 (interleukin 6)
- IMPA2 (inositol monophosphatase 2)
- KCNH2 (potassium voltage-gated channel subfamily H member 2)
- KCNQ2 (potassium voltage-gated channel subfamily Q member 2)
- LBP (lipopolysaccharide binding protein)
- MBL2 (mannose binding lectin 2)
- MIF (macrophage migration inhibitory factor)
- MMP8 (matrix metallopeptidase 8)
- MMP9 (matrix metallopeptidase 9)
- MPO (myeloperoxidase)
- MVK (mevalonate kinase)
- NPPB (natriuretic peptide B)
- NPY (neuropeptide Y)
- PCDH19 (protocadherin 19)
- PELI1 (pellino E3 ubiquitin protein ligase 1)
- PLAUR (plasminogen activator, urokinase receptor)
- POLG (DNA polymerase gamma, catalytic subunit)
- POSTN (periostin)
- PROC (protein C, inactivator of coagulation factors Va and VIIIa)
- PRRT2 (proline rich transmembrane protein 2)
- PTGS2 (prostaglandin-endoperoxide synthase 2)
- PTX3 (pentraxin 3)
- SCN1A (sodium voltage-gated channel alpha subunit 1)
- SCN1B (sodium voltage-gated channel beta subunit 1)
- SCN2A (sodium voltage-gated channel alpha subunit 2)
- SCN9A (sodium voltage-gated channel alpha subunit 9)
- SLC12A5 (solute carrier family 12 member 5)
- TIMP1 (TIMP metallopeptidase inhibitor 1)
- TLR4 (toll like receptor 4)
- TNF (tumor necrosis factor)
- TNFRSF11B (TNF receptor superfamily member 11b)
- TREM1 (triggering receptor expressed on myeloid cells 1)
- VTN (vitronectin)
- VWF (von Willebrand factor)
- XRCC1 (X-ray repair cross complementing 1)
